# PTEN (phosphatase and tensin homolog) (part 4 of 5)

Organism: Homo sapiens
Source: GTRD 20.06
Method: at least one ChIP-seq meta-cluster of the factor in the promoter, -1000 to +100 bp from the transcription start site

Bound genes, continued:
EIF1AD, MIR4470, PCLAF, ENSG00000258957, SPPL2B, TXNRD3, EFR3A, TK2, KLHL20, FAM135B, BCAS1, TATDN1, RBM39, RHBDD1, LIMCH1, LUZP1, ENSG00000226986, ENSG00000226747, AC022509.3, PFKM, ATP6V0E2-AS1, KLHDC10, CCNE2, SLC9B1, PPP3CC,
BEND4, HIVEP1, ENSG00000255293, ENSG00000177173, LOC105372969, CREBZF, LTF, B4GAT1, HDDC3, AC009309.1, GLUD1, NUCB2, FAM124A, NCBP2, LIG3, HNRNPA3P2, CDKN1C, REXO5, RASAL2-AS1, POU3F3, AL022313.2, EIF4ENIF1, NOD1, ENSG00000227817, ENSG00000226435,
PKD1, SSBP1, FAM114A2, ENSG00000231909, ZMPSTE24, ACOX3, STT3B, SMPD4BP, WDR86-AS1, RPLP0P2, ANKRD62, GARNL3, AC027601.3, AL121906.1, ATP6V0D1-DT, HCG18, PIEZO1, MIR3153, ZNF321P, ABRAXAS1, REEP4, TPM4, AP000936.1, CDH24, MDGA1,
DCLK1, CHEK1, ENSG00000245526, THEM4, ADD2, PLEKHF2, THTPA, AC007493.2, MGST1, ALX1, SSH1, PSMA3, TPST1, LMTK1, DCXR, AL117379.1, TMEM177, FNTB, SNAP91, SLC7A5P1, KLRC2, BAIAP2L1, FMNL1-AS1, ZNRF1, ENSG00000242992,
XKR4, C10orf95-AS1, TRIM80P, MIR3188, ALG12, ENSG00000277867, BOLA1, ENSG00000273179, COX16, SNX24, WDPCP, ENSG00000256913, ARMC7, TUBB2B, EML6, TGFB2, CSTB, ENSG00000232912, ENSG00000279306, ZNF573, PHLDB1, GORASP1, PRMT5, MYNN, NDUFB9P1,
INA, EMD, KCNK4, ABHD5, LOC400347, GAS1, ENSG00000272921, WFDC3, RBM22, CHD1L, PCDHB8, AL359237.1, RP2, LOC100507384, ZNF292, AC087749.2, HOXA5, RAB40C, LY75, GEMIN7, AC009228.1, TMEM114, CYC1, LINC01145, NRG2,
SLC27A2, EXOC6, RNF152, DNAJB5-DT, MCTP2, ELP5, RNF2, INPPL1, HEXB, SLC4A11, ISY1, ENSG00000254692, DLEU2, CLMN, ADGRB1, NT5DC1, RIMOC1, ENSG00000267436, ENSG00000250385, TDRD6-AS1, LMBRD2, FOSL2, ENSG00000254610, HDAC3, PRAME-AS,
FAAP20, RALB, RPL27, DNPEP-AS1, LRRC34, ENSG00000278934, MIR3195, RCN1, ACAD9, GPD1L, MAP2K2, ENSG00000235280, HARS1, CCDC178, ENSG00000258316, RN7SL624P, FBN1-DT, NMRAL1, AC007950.2, PRKD3-DT, INTS5, SEL1L2, SLC31A2, PTPRA, RIC3-DT,
TMEM184A, PPP1CA, SLC25A1, NTN4, DDX6, HDAC2, FN3K, TPPP3, PTOV1, INTS14, LOC105372295, STK24, PARP6, CREBL2, LEPROTL1, MIR3065, GPRIN2, SUGT1, RABL6, SIGLEC15, DCLRE1C, SPTY2D1, LCN2, XNDC1N, KXD1,
AL451042.1, HVCN1, NCAPD3, EPAS1, AHI1, ENSG00000239445, C1orf21-DT, LRRC32, LY6S-AS1, SEPTIN4, GABRA4, RNA5SP488, NKAP, PRR36, CAND2, ANO1, ENSG00000272297, PYCR2, SAP130, TSPAN4, RPS25, SMURF2, NACC1, LNP1, EDIL3-DT,
POLR3G, ITPK1-AS1, ENSG00000259338, ZNF451, ENSG00000250654, PSMD6, CHD7, GS1-279B7.1, DLL1, HUWE1, TOX-DT, ATG4D, AP005262.2, RBM5, PHF7, PIK3R5-DT, KIRREL3, FEZF1, AC233702.9, COSMOC, BCL9, PPP1R36, ENSG00000231066, ENSG00000197744, CXCR4,
CD7, KIF13A, PLXND1, AKAP3, AL162151.1, ENSG00000250622, DCHS2, NUDT8, TMEM39A, SLC37A2, P2RX5, KIAA0930, ENSG00000283196, SORT1, FMNL1, RARA, PACRG-AS3, ENSG00000275130, MIR3936HG, DAPK3, GSTM5, PRPF6, SOS1, PIGW, LZTS2,
CCDC12, AC138466.1, UBE2E2-DT, LOC107985101, BARHL1, NXPH2, CUL7, HGSNAT, C2orf92, DPY19L2, MED8, INPP5A, CACTIN, UTF1, NAPRT, FAAP24, ADSS2, RECQL4, TUBB2A, AC068987.2, DDX11L2, ENSG00000258748, TRIR, JARID2, PLXNC1,
ENSG00000179101, CLEC12A-AS1, EHMT2, MST1, CFAP20, RNF135, APMAP, PPP2R2C, LNC-LBCS, NXF1, GLRX2, INTS12, AC092171.4, POC1A, HOXA10, RRP1B, FKBP1B, FBXO39, ENSG00000254064, HIGD1A, SKOR1, HOXA11-AS, GPX7, BAG1, ZNF692-DT,
PCMTD1, UBR7, TXNL4A, SURF2, LINC01770, IKZF1, BCL9L, INPP4B, C1S, LOC105373346, TTLL10, NECAB3, SPESP1, MIR6833, LINC00261, PRP4K, EPHX3, MRPL4, MTMR3, PHRF1, PTPA, POMGNT2, OSR2, AC079031.1, ENSG00000251112,
GPR3, SNAPC2, DCAF1, ENSG00000271784, TMED1, OPA1, MIR4500HG, MTMR7, SLC12A4, SLC15A1, SZT2, CTDSP2, ENSG00000259863, ENSG00000204352, COL20A1, ENSG00000260165, ATG5, MLPH, RBBP8, FBH1, AKAP11, C1orf167, SASS6, CTNND2, RHBG,
TBC1D2B, EBAG9, AC110769.2, SLC5A1, ENSG00000224647, ENSG00000235338, REPS1, ENSG00000259353, AC097724.1, MTUS2, ZNF513, MIR4540, ENSG00000283563, RNF138, ENSG00000233381, CACNG4, NAP1L3, SOX10, LCN8, KIFAP3, NME4, AC242426.3, FAM32A, WHSC1L2P, RAPGEF2,
MALAT1, GNAO1-DT, ENSG00000272639, TOR1AIP2, AC090358.1, ENSG00000267648, CD46P1, TRIM77BP, ANO10, LINC00454, SMARCE1, LINC02614, ENSG00000261439, ENSG00000281273, DYNC1LI2, FAF2, ENSG00000258990, SYMPK, ENSG00000272410, NAAA, HSPD1, MGAT2, BBS9, DEF8, EIF5,
NADSYN1, FOXO3, PHAX, SAR1B, PIK3C2B, MRPS2, MPDU1-AS1, PLAC9, ARSK, POLG-DT, ENSG00000267383, ENSG00000263020, ARHGAP39, VPS9D1-AS1, RGS9, INSIG1-DT, CACNG7, RN7SL685P, CDC42EP1, TBCEL, TIRAP, TBC1D5, EXD2, SMIM12, SCAP,
ADA, SNHG21, RELL2, XPA, CDRT15P3, MTHFD1L, EFEMP2, RAP1GDS1, ENSG00000279930, SDE2, RNA5SP19, XPNPEP3, PNPLA8, RBL2, LGALS1, KLHL3, ENSG00000272734, GPR176-DT, LINC02762, ENSG00000270605, EMX1, SELENOOLP, DZANK1, NIPAL4, OAZ2,
AMN, OR4G3P, KCNH5, FENDRR, ANXA6, NUDT3, ENSG00000250114, FAM76B, GPAT3, NSMCE4A, NUP43, COTL1, NOX4, ZFP30, AC087289.2, ELOF1, FSTL4, LOC105372143, ENSG00000276609, MIR99AHG, ENSG00000169084, RGS22, AP4M1, UBAC1, RNU6-847P,
TEX9, CYTH1, RHOT2, RNF114, VPS33B-DT, RRP7BP, IRAK4, RBM46, SORCS3, GSR, UPP2, KANK4, ENSG00000272374, MAU2, FANCD2OS, LINC01931, AC023509.3, ENSG00000235189, MANSC1, MGA, TNS2-AS1, LIMS2, ATP5F1D, SDK2, SLC25A24,
APAF1, PRRX2, SIM1, ZNF623, FZD10-AS1, AL732314.6, DPH5-DT, SHH, EIF2AK4, PRKAG1, OR10S1, MIMS2, PRDM4, DIPK1B, PTPN2, SERPINI1, DPYSL5, TMX2, FGF14, NLGN2, LINC02774, ENSG00000258539, KBTBD4, AC018553.1, APPBP2,
FEM1B, SNORD13, ENSG00000231170, APC, AL353811.1, BCORL1, JAM2, PMS1, MIR3183, PTOV1-AS1, UTP23, MBD5, USB1, SRRM3, PNKD, ARFGAP3, ENSG00000283189, ENSG00000270299, RN7SL160P, CDC20, CAV1, CFAP69, GALNT6, GSE1, ENSG00000140650,
MIR22HG, ANKRD30A, NPC1, NR2F2-AS1, IKBIP, LINC01852, ATP6V1B2, VCPKMT, EXOC3L4, TRIM46, TEX22, PPP1R3C, KLHL5, CDK13, DSTYK, ZBTB44, GPC5, LINC01359, YBX1P4, RAB11FIP5, CLASRP, SAV1, AL049796.1, NBPF11, LOC124903931,
HNRNPAB, BEND5, PTGES3L, NFIC, SERINC5, YAP1, GPR161, GUK1, ADAP2, BLOC1S2, AC007283.1, DDX23, ENSG00000172014, RPS6KC1, CDH2, MADCAM1, FOCAD-AS1, ENSG00000258325, ENSG00000249129, ENSG00000270754, AP001178.1, GID8, CILK1, HADH, TTC12,
BRD7P5, ZNF518A, NOL3, RHOBTB3, MACC1-OT1, TSTD1, ENSG00000265257, ENSG00000280571, LOC124904917, PER3, ZNF8, FOXA3, COPA, MIR3185, CACNA1G, AC048341.2, CDC42EP2, AP001107.5, DHX9, SCAF11, SLC29A1, SH3BP5, ENSG00000234688, AL138885.2, SPPL3P1,
TOP2B, COQ8A, HOOK3, ENSG00000283352, ENSG00000267002, TPP2, BDNF, LUC7L, AC009065.3, FBXL7, KIF13B, WNT2, TTC28, NCKAP5, NR4A1, RAD1, LRP4-AS1, MORC1, ENSG00000268729, HPCAL4, ENSG00000243915, SSBP3P5, ENSG00000280303, ATRAID, LOC105373974,
PAX8-AS1, ENSG00000235159, MANEAL, COPS5, R3HCC1, RCOR2, EMC7, TBC1D9, SMYD1, LOC101927702, TIMM44, SIM2, BRME1, DNER, RIMS4, IBA57-DT, RCCD1, KCNE3, TMEM62, CNOT7, SRRM2-AS1, NALT1, CEPT1, ENSG00000261002, GART,
B3GAT3, SLC2A14, LRRC23, ATP10A, ACSS2, RPS28, FBXO34, GABBR1, AC090844.2, SLC44A1, HILPDA-AS1, AC011455.1, SEMA4A, ARHGEF28, SLC25A53, DHFR2, OTOP1P1, NAA20, SPATA2, SLC26A1, POLR3B, LPAR3, GEMIN8, ADRA2B, NDUFV2-AS1,
STPG1, EXOC3, KBTBD2, ATP9A, AC093152.1, HMGXB4, DOC2B, RBM34, TRIM34, MYL6B, MIR6777, MTDH, BOLA3, BRIX1, MEIS3, ENSG00000271173, CBLN1, TRPS1, NKX2-1, MYBL1, AC004528.1, NEBL, ADAMTSL5, INPP5K, TBC1D17,
ENSG00000279753, LOXL3, ENSG00000268790, CMPK1, TECPR1, ZNF787, ATP9B, AC091212.1, DYRK1A, MEI1, LOC105369167, ENSG00000105889, ARHGEF25, WDR1, FGFR3, MRPL21, LMTK2, CLIC5, RPS19, LGALSL, LAD1, TP63, ANKZF1, RPSAP65, RPRM,
MESD, NPY, PDCD11, ZFP69B, MARF1, SLC2A13, GALNS, ABCB4, HERC5, SPINT1-AS1, LYN, WWC3, ACVR1B, BMAL1, UBQLN1-AS1, ETV2, CYP26A1, ESD, CUEDC1, RBMS3, DTNBP1, ENSG00000225871, KCNF1, C10orf90, AC008608.2,
MAFTRR, OSTM1, YAP1-DT, LINC01818, OLIG2, PCBP4, ENSG00000279014, MCUR1, POLD2, COG2, HAPLN2, MCL1, PCSK2, RGS3, NUDT15, AL591643.1, AARSD1, LOC105370670, ENSG00000272677, MAPT, AC005013.1, KIAA1614, NUP98, ACOT4, PMS2P4,
AC027290.1, BAIAP2, JRK, MS4A18, GSPT1, DIDO1, HHAT, KANSL1-AS1, SIN3A, RGS2, PNMA8A, ENSG00000254367, PYDC1, DNMT3B, CAMLG, LINC02639, LIMK2, ENSG00000184414, EDN2, MDM4, DRC4, TSPAN2, ABCB9, NTMT1, NRDC,
ENSG00000265574, AFF1, DYRK4, RSPO4, AC139497.1, SLC25A40, SLIT3, WASHC2C, ENSG00000231525, SBDS, RNF167, WWP1, THNSL2, RAB2A, CIMAP1D, ENSG00000259493, LINC00869, SLC25A16, ENSG00000243766, PPHLN1, CGGBP1, HABP4, ENSG00000151067, ENSG00000226819, HEPH,
ENSG00000261202, ALDH1A3-AS1, ENSG00000229840, MBLAC2, ENSG00000253654, PYROXD1, NXF3, SEMA4D, GDF1, GOLM2, GDNF, ERG28, TCF7L1, NMU, ENSG00000213453, MTHFD2L, NHERF2, OSBPL9, AL589739.1, PTPN9, SIX1, YIF1B, FAM222A, LOC105371559, NDUFB5,
GOLGA3, SGSM2, STARD7, BSPRY, SYDE2, C6orf132, SCARA3, TRIM7, LURAP1, CIMIP2C, PSMB7, ZDHHC16, KCNK4-CATSPERZ, PIWIL2, LOC101927609, ANHX, LINC01833, ENSG00000224723, CD63-AS1, BLVRA, ITGB1, ENSG00000258404, AC010336.3, LOC105375303, TMED5,
AC117394.2, ZIC2, EI24, ICE1, AKAP7, ENSG00000255452, ACKR2, AC074050.2, SORBS1, TYW5, TTLL12, GALNT7, CLN6, TMPRSS12, AC134772.1, ZNF16, ZSCAN16-AS1, ERCC6L2, GREB1, LMNB1-DT, ZNF696, MRPL36, ZNF692, SLC2A1-DT, KIF1B,
ENSG00000224806, ENSG00000206549, GNB1, SNAPC3, ZNF764, N4BP1, MAGIX, CTXN3, SLC12A9-AS1, ZNF235, CDH23, PPM1L, URGCP, SMCHD1, ENSG00000220483, RNF122, CDHR1, POMGNT1, MAPKAPK2, PHYKPL, POLR1H, ENSG00000251513, PCMT1, DHH-AS1, CHMP5,
TAF6L, WIZ, NLRX1, TMED3, PGA5, KAT6A, RBPMS2, AC005609.2, ZNHIT6, HSPB3, OTUD7B, PPP1R3B, PLEKHA2, ENSG00000283010, FBXO15, CIB2, MISFA, ESS2, NUCKS1, PMPCA, CCDC142, PGF, SPATA7, MRPL9, CBFB,
RBM38, RFX4, AC079834.2, DENND5B, RAB31, MIR5708, CYP2J2, WDR91, CLTB, TSSC4, ENSG00000267750, ENSG00000279539, TAP2, ENSG00000279605, ZNF579, CAPN7, PNPLA6, RNF220, FAAH, SKIC8, AC008735.2, CNNM3, PTGS1, AP001267.2, VEGFB,
NR3C1, CEP57L1, ZNF263, ZFP82, ZC3H4, CEP63, UGCG, PTCH2, SLC17A7, AS3MT, PRKCSH, LINC01275, TRAK2, OGFOD3, LINC02281, EEFSEC, LINC03009, ENSG00000248821, ENSG00000250770, ENSG00000232875, TTC39C, ENSG00000235058, MSI2, EP300-AS1, NIPAL2,
HJV, ANKRD31, AL353801.3, LOC105379342, GAS7, EFCAB7, ERGIC2, ENSG00000225407, TUBB6, LINC01581, UIMC1, RUNDC1, RASSF5, ITPR2, CHODL, ZNF621, ENSG00000261017, ZNF607, ENSG00000254553, DENND1B, AK7, STAG3L5P, GFER, BCAT1, ZNF141,
SLC5A7, DRC10, AC012409.1, PKIA, SYT12, SLC35D2, LRRC24, ENSG00000244490, CACNA1F, LGI2, RLIM, SEC63, VWDE, ENSG00000251844, WDR13, PDK1, DDI2, LAMB3, LRRC41, AC026471.5, ARHGEF37, ENSG00000258790, TMX4, C1QBP, TMEM38B,
LOC102724087, PLCB2, HDGFL3, ASCC3, DYNC1H1, ADORA2B, ENSG00000279609, GRPEL1, AUP1, CLXN, ZNF837, AC080188.1, HSPBP1, PCDHB1-AS1, ENSG00000253133, NDUFS4, PDS5B, BPTF, MOAP1, AC018926.2, ZNF669, CRYGD, ERGIC1, MIR4537, ENSG00000261423,
ADGRA3P1, ALKBH5, ENSG00000229106, MIR657, ST8SIA5-DT, CTTN, UPF3B, CDK4, USP7P1, TP53TG5, ASAP3, SUCLA2-AS1, MILIP, HOTAIR, AC021549.1, TTLL10-AS1, GABRB1, UNC119, COX5A, DPP10-AS1, MIR7155, OLIG1, EIF1B, AC107373.2, LINC02722,
NOXA1, LOC105374114, LLGL1, WTAP, PALM3, GDPD1, IGFBP5, ZNF524, SPAG9, FHL2, OPTN, EHD1, AC091951.2, MRPS35, LOC105371083, MEST, CATSPERH, KCP, PHF21A, NUDT1, PACS2, PFKFB2, ENSG00000282527, ENSG00000245958, STEAP2-AS1,
B4GALNT4, SNHG31, RBM18, MRGPRF, UGT8, CBLN2, SENP5, CPLANE1, ECSCR, KHDRBS2, KCTD5, CTPS2, TRIM52, ENSG00000228616, PLEKHM1, GPS2, ENSG00000245750, ATP8B3, PHF19, BRD2, FAM131C, NKTR, RNY3, MYO1D, IHO1,
PDPR, PRSS48, PREP, ENSG00000064489, VHL, ENSG00000213539, MRPL49, RPL3, CCDC90B, CACNB2, ENSG00000254854, DPP6, ZBTB39, CACNB4, ENSG00000171714, PIP5K1B, ATG12, AC128687.2, CHRNA4, ENSG00000178882, AL353803.4, COPS6, LOC101928965, AC040174.1, COG1,
NDUFA11, ZNF860, RCAN2, ZNF56P, DNAJB11, POLR1B, ASAP2, RALGDS, ENSG00000232098, GTPBP1, CD81, EBF2, DNPEP, ADAMTS12, RNA5SP174, MARVELD2, NGFR, IGF2BP1, AC104472.1, PELP1-DT, BICDL1, WASHC2FP, MEIS3P2, AC006058.3, BANF1,
PIK3CA-DT, EP400, ANKRD11, MICALL1, NAT9, ENSG00000223377, AP001180.2, NRN1L, AC025262.1, C8orf34, AC016687.2, AP001453.1, PRELID3B, KAZALD1, USP10, PPA1, SERPINB5, SYT10, AL360181.4, LINC02721, FBLN5, SLC6A11, COL4A2, CTDSPL, ENSG00000203497,
NINJ2-AS1, HSF4, SRGAP2, RASL10A, LBH, ATP5ME, PRTFDC1, GLCCI1, FBXO17, PVALB, SLC2A4, DRC11, ZNF667, COPS8-DT, CEP170B, BCL7B, GOLGA5, SLC33A2, DDX24, XYLB, PRRX2-AS1, MAFA, NEMP2, BTBD6, SNRPD2,
RAB3D, SLC27A6, ZNF232-AS1, REEP3, PAQR5, HAGH, EPN1, ADRA1D, ENSG00000278966, MFAP5, HCFC1, EPS8L1, COL22A1, SLC35C1, ENTREP2, CCL28, AC034102.6, PDCD6IP, PCGF5, CYYR1, SLC25A43, RHOC, RFC5, GSK3A, ENSG00000259917,
SLC39A4, ENSG00000206145, DERA, ACTR3, RPL21P45, IFT22, METTL2B, VPS35, UBE2N, ITGB4, CR1L, ENSG00000226432, LARP1BP3, PPP6R3, RN7SL869P, SNAP47, ENSG00000254583, RNF103-CHMP3, DRC1, SEPTIN2, FEM1AP2, UBE2F-SCLY, ENSG00000260036, KIF22, NOG,
VTRNA1-1, SLC16A11, ITPRIP, PPM1B, ENSG00000271099, BMF, GADD45A, KDM2B, RPL11P2, ULBP1, LSM12, ENSG00000257252, RRP7A, CDK5RAP1, ERRFI1, TMEM260, ENSG00000237438, LOC105370103, ENSG00000246889, KMT5AP2, SLC39A6, FLG-AS1, TENM3, PCDHB3, LRIF1,
COQ9, GSTK1, RBM26, KLHL27, ENSG00000260565, ABCD1, UPRT, CCNYL2, MEX3A, GXYLT1P5, ENSG00000255835, ERCC3, MIR1225, CCDC92B, RPS21, NTN3, B3GALNT2, NAIF1, ZFP28, AGTR1, DUSP9, ATN1, PRKCZ-DT, SH2B3, CRACDL,
LOC124904411, SEC22C, ENSG00000256704, TEAD4, ATL3, AC064834.1, BLOC1S4, SLC39A13, SENP1, MAP6, CHMP1B, SERBP1, RAB39A, AEBP2, TGFBR3, CEP57, ENSG00000258655, FAM174B, ENSG00000259461, NCBP3, ENSG00000264668, PRDM6, CLK1, ENSG00000253320, IDH1,
SLC4A8-AS1, RUVBL2, LIG4, ENSG00000276991, ZNF580, TSPAN14, ACAA1, OSGEP, SCT, AC098850.2, GNMT, SLC2A4RG, TMEM255B, ELAC2, SGK1, AL358790.1, ENSG00000258611, VAMP3, BROX, VTRNA2-1, MFSD12, CNOT6, LOC101928796, ABCG2, POLH,
ENSG00000260420, LSR, PPARGC1B, PRKAB1, ENSG00000225138, PABIR1, DPY19L3, ENSG00000272139, TYK2, LONP2, PHLDA3, PROX1-AS1, IARS1, COL26A1, ENSG00000250222, ZFC3H1, BHLHA15, AC010547.2, SLC30A5, NOL8, FADS1, RAD9B, ZNF146, SNX31, GPR27,
IGLV3-22, DERL2, AC009961.1, RTN4R, ENSG00000268797, SLC35B1, PABPC4, SGPL1, POLA1, PRRC1, ZNF264, GRM1, INO80B, TMCC1, NR1H3, C15orf61, LHX2, GRM5P1, RMI2, ELOVL4, USP6, CACNA1A, ENSG00000232144, SNORD48, TENT5C-DT,
ALDH3A2, GATC, HSPE1-MOB4, WDR26, TRIM13, MACROD1, GCA, ADAM32, OGFR, SIPA1L3, CCHCR1, LOC100420186, CCDC136, IFT54, CHST5, CDYL-AS1, AC013394.1, WWC2, NPR3, ENSG00000251204, SNHG26, FNBP1L, ISCA1, LEP, ENSG00000233073,
SLC34A2, LARS1, TTC6, ENSG00000259354, PPP1R37, MIR889, EAF1, NAA30, RBP2, ANKRD36B, ENSG00000267352, ZNF586, IFRD2, C10orf67, ZKSCAN3, YBX1P7, GIPC3, FEZ2, FAM9C, ADGRL3, CARD8, TNFRSF10A, MRPS15P1, RRM2, DNM1L,
TCEAL2, ARHGAP10, ARCN1, HR, TRIQK, PGGHG, HLTF, RAB9B, SOX21, POU2F2, RIMS3, DEPDC1B, MYCBPAP, ATP13A4, SLC2A5, POTEF, ADPGK, YY1AP1, CAMK1, MRAP2, MTCYBP21, ENSG00000259709, TRIM36, NUP88, FH,
LOC124903398, CNNM4, ENSG00000282836, MBTD1, PBRM1, TMEM220-AS1, MIR876, CFAP97, SRM, ENSG00000229291, SLC35E1, RABEP2, RPL18AP7, ZC4H2, SP140L, PON3, AC134775.1, AL138831.2, SHISAL2B, CAPN12, ABCA3, PARP10, LMO4, PLEKHB2, APEH,
TES, ENSG00000261349, AC087463.4, NEUROG3, SMG9, CIDEB, YPEL3, CETN1, ENSG00000205360, MINAR1, ABHD15, MRPS22, GTF2A1-AS1, RNU6-417P, AP2M1, LHX3, PRKD3, VPS28, LYSMD4, LINC01018, SFRP5, ITSN2, ENSG00000280161, SLC71A3P, CMTM2,
HNRNPM, ENTPD3-AS1, NR2E1, ENSG00000274500, CRK, SAMD4A, ENSG00000254481, FFAR2, ERMP1, MST1R, USP45, ANKRD33BP1, SRPK3, CD58, SNTG2-AS1, ISY1-RAB43, ZFR2, MYBPC2, AC068473.5, AP002770.1, TMUB1, GPR4, MFAP2, CAPN1-AS1, RIC1,
LINC02453, GAS1RR, ENSG00000250762, RNPS1, HDAC4, RBL1, NTRK2, ENSG00000265897, GPRC5C, APOL2, CCDC154, GATA3, TRAPPC3, KCTD11, DOCK5, AKAP12, GUSBP5, VPS26A, RALGAPA1P1, GPR156, AP1S1, PTPN14, LINC01011, RAPGEFL1, LFNG,
FHL1, ZNF74, CPTP, KCNH4, AKAP8L, ZNF662, PUSL1, RPL8, ZNF350, ELMOD3, CNBD2, TBKBP1, CYP4V2, ENSG00000241990, AL161729.2, LIN52, ANKRD18B, WDR81, CAPN1, ERCC5, LRRC42, RPL3L, HDAC11-AS1, CCNQ, LEPR,
CINP, LOC102724178, ROBO1, MMP11, ENSG00000233203, BTBD2, NUP42, TTC22, ENSG00000249330, CEND1, CDKN2D, MYBL2, OTX1, ENSG00000278144, KANK2, COX15, ATP5PD, HOXC10, CENPN, PIAS3, CYB5B, ZBED5-AS1, DVL1, PGBD1, ENSG00000235438,
ZNF713, C17orf114, SMARCD2, AL161640.1, CDS2, CHKB-CPT1B, PCNX4-DT, BUD23, ENSG00000269388, SCAF1, MMP20, LOC124903750, SNCA, DCTN1, MARCHF1, TM6SF2, ITGB8, COX6A2, TIGD1, OSBPL5, TTC14-DT, PCTP, UBR2, WSCD1, MALL,
BEX4, ENSG00000253582, DDX59, STK25, ENSG00000228043, RRP12, CCDC97, TTBK1, CCP110, NLGN3, MMP2, RGS6, CCDC121, ETNK2, HEY1, AL162386.2, CYB5A, TICAM1, SLITRK4, MPPE1, ANKLE2, ENSG00000249494, KL, RAMP3, MSLNL,
TOR4A, SLC24A3, MHENCR, GPSM3, CCNDBP1, ATP12A, KAT14, ENSG00000260430, C9orf85, TGIF1, TRAPPC10, EIF2B1, CECR2, MPDZ, HDC, DES, FCHO1, AC008738.1, ENSG00000282933, AC005262.2, AL354810.1, LINC01142, IFT172, RNU4-73P, TFPI2,
AC074257.1, PCBP2, RPL7, CHAMP1, NTNG2, DTD1, FBXL19, MUCL1, EPCAM, RAB4A-AS1, RNF7, CTNNA1-AS1, ADRA1B, MIR137HG, NDUFAF6, ZFP36L2, SDC3, SOD3, IGHV2OR16-5, VAPA, ANKRD12, SLC35E2B, SIGLECL1, PPP1R13B-DT, MIR375,
PRSS12, ATP6V1G2, SLC7A11, SYN3, RPL9, CRISPLD1, AC007038.2, EML2, SIAH1, RFC2, RILPL1, PFKP-DT, KIF23-AS1, AC139530.1, LOC101930420, TSPAN33, ZNF48, GIT1, DNAJB14, SAFB2, SNAI2, ENSG00000224888, PTDSS1, PRR5, OR13A1,
ZFAND3-DT, VEZF1, CALM3, OCEL1, PSTK, SYT6, PDGFA-DT, DHRS13, AL603839.2, AC079305.3, MEF2A, ENSG00000226510, MIR760, RNU6ATAC, TMEM130, SCUBE2, PPTC7, AC021491.1, ZBED8, AGK-DT, ADCY7, ENSG00000244239, ZKSCAN4, DSP-AS1, NRXN1,
MIR1-1, TIMM13, RNU6-257P, PFAS, GJD2, EMC1, HEXIM2, KIAA0232, TBCK, ALK, LINC00221, AMZ2P1, ENSG00000280717, C3orf38, WWTR1-AS1, ZNF121, BMP2K-DT, ENSG00000232230, FGF14-AS2, SV2A, CDC25A, ENSG00000279781, GPR78, LINC02949, MIR5587,
QKI, SELL, ENSG00000276530, MTMR1, CCDC160, TBX15, RN7SL477P, PCBP1-AS1, ENSG00000227438, RAP1B, DUSP22, GPER1, PBDC1, BTG2-DT, HMGB3, AGO4, ENSG00000225098, CCDC42, RABGAP1L-DT, CRKL, ENSG00000230641, FAM184B, ANKS3, AC211476.2, LGMN,
NECAB2, MIR6090, YKT6, PRKAG2, ENSG00000177822, ENSG00000215873, ADAT3, ARHGAP22, WDR76, ENSG00000250634, CERS5, SLC2A10, NOL4, GPAT4, AC074212.1, GGACT, UBA52, FUZ, STX1B, RERG, SYT5, JOSD2, LOC101928295, ENSG00000231536, MYO1F,
AL451007.2, ERFE, CFAP54, AC068205.2, ENSG00000250600, PAX5, TUBGCP4, ENSG00000213386, PODNL1, IGSF9, NUP54, GPSM2, SOX13, OTUB1, LINC02210, LINC02936, INKA1, ENSG00000231711, TNS4, ADK, GLOD4, ADAM10, IGFBP3, MIR1244-2, ZNF248,
GNE, STX10, U2SURP, ENSG00000274430, AKIRIN1, AC114956.1, CRLF1, RAB2B, LINC01511, KLF13, AC068205.1, PTP4A1, RNU6-8, LOC100422497, LNPEP, ADAM33, KDM5B, ZFP69, EDN3, ADAM3A, PHLDB2, B4GALT2, NSMCE3, TRIM59, CDS1,
FAM169A, SOCS3, NDST1, LYPD5, TTC9B, TLCD3B, ENSG00000145391, CYP26C1, CABCOCO1, ENSG00000276784, WDR64, BRF1, ENSG00000249996, RPS6KB1, ENSG00000262583, ENSG00000217950, ENSG00000253606, SEMA3F, NT5C2, SLC44A3-AS1, RAVER2, IL18R1, LMNA, ENSG00000176124, SBNO1-AS1,
ENSG00000272663, RBM17, CDHR5, TRAM1, PRAG1, CYP51A1-AS1, CELF5, ENSG00000271576, ENSG00000261215, SCAND3-AS1, ENSG00000225585, TMEM88, ENSG00000229590, SDAD1P1, ITGB7, FBXL9P, PLD4, AL354707.1, LACTB2-AS1, MGC16275, RN7SL168P, NPY5R, ALG9, NMD3, TRNAU1AP,
SLC25A33, SFTPD, ENSG00000267446, RTCA, SAMD8, CD8A, ANKRD20A8P, ABHD12, CCDC162P, ADAM15, SCRIB, TXNRD1, DCAF16, PAQR3, LOC107985432, AP006621.1, NOTUM, AL449423.1, UBN1, SRFBP1, CCDC91, PTER, FANCL, RNF149, CABLES1,
TASOR2, CHAF1A, VPS13C, AC131157.1, TCP1P3, RAB43, PPIH, PIGBOS1, ENSG00000213630, USP34, ENSG00000227492, ENSG00000273189, LOC124904806, RPL23AP7, USP3, FAXC, LOC100533852, SNX11, CACYBPP3, ENSG00000133961, DLGAP4, JMJD8, ZNF606, CFAP65-AS1, PSMD12,
WAPL, CSK, XYLT2, DUSP3, ESR2, PINK1, PCBD2, MIR100HG, FBXO34-AS1, SPIN4, C9orf50, MIR4435-2HG, AC108134.2, ANO7, AC006299.1, AGAP3, GPC1-AS1, RPS16, ENSG00000184220, SUN1, PALM, LRRC15, NCKAP5-AS2, LINC01285, BAIAP2L2,
SPEG, ATCAY, SLC25A5-AS1, RORA, DIABLO, PSMA7, VPS4A, ROMO1, POTEI, TCEANC, TMEM231, ADAD2, KIF20A, NENF, ENSG00000214132, SOCS7, GAD2, COL4A4, LOC124903523, NEK5, STAG1-DT, ENSG00000214210, RIIAD1, USPL1, MIB1,
LIPM, MAP7D3, YJU2, ENSG00000232187, DHCR7-DT, PRPF40B, PROSER2, BAIAP3, IRF2BP2, MIR6089, LOC105372480, NDUFV1, EML2-AS1, TUBA1C, FBXL3, NR1I2, PRDM8, VMAC, KIF5A, ITPKA, DYNLT5, ENSG00000213409, ERI3, ERBIN, ENSG00000283635,
CYP4F11, UBE2J1, TUBGCP3, CCM2L, CITED2, AF038458.2, ENSG00000258457, XKR6, MAP2K3, OBSCN, RAX2, FUBP3, FREM2, KIF23, FKBP1A, TRPC1, KCNIP2, TGFBRAP1, MTNR1B, HMGB1P13, ENSG00000245552, ADGRL4, MTBP, ENSG00000141979, EOLA1-DT,
WEE2-AS1, SSU72-AS1, FAM234A, ACAP2, EIF4E1B, ENSG00000270610, FZD2, LEMD1, ENSG00000262566, SH2D7, MND1, MORF4L1, ARHGEF19, AP001412.1, CRAT37, HAUS7, ENSG00000244649, ENSG00000276087, CACHD1, ZFP2, CT66, CRYM, MIR596, TXNDC12, VPS51,
ENSG00000182351, ZNF799, RNF11, SPECC1, LOC124900275, ENSG00000259934, PLEKHO1, KIAA1671, CNGA4, RBBP9, SH3BGRL3, CFAP52, ZNF180, SDF2L1, LOC105370645, FASTK, HNRNPLL, TMEM41B, ENSG00000264662, KDM6A, CAMSAP3, NPAP1, MIAT, B3GALT5, AC079949.2,
AC012574.1, NT5DC2, DPF3, ZNF518B, ENC1, BARX2, DPPA5, GABRA2, DIP2B, ENSG00000227803, LTBP3, RNPEPL1, SEMA5B, ENSG00000236894, MTND4LP13, LINC00886, KIF1A, ENSG00000235121, ENSG00000260170, SLC38A2-AS1, DNAL4, CHRND, IFT80, FBXO7, KLRD1,
ZBTB21, GNPAT, DGKZP1, ENSG00000253695, NT5C1A, PTS, ENSG00000260572, ZHX3, IFNA2, ENSG00000227953, DUS2, RNU6-1044P, AC104985.1, PALB2, ADGRF4, TOP3B, CHDH, KLF10, ENSG00000257839, IWS1, TENT5A, JPX, ZNF682, ARID3A, OSGEPL1,
TFG, TRAF1, AC011461.1, UCP2, TBC1D8B, ENSG00000234509, IL12A, GLMN, LRP3, DHX8, BDH1, AP001476.2, AC004825.2, RNF10, CLIP1, DSTN, PEMT, CADM3, CHGB, LINC02259, CRYZ, CDIPTOSP, PLPBP, CARMIL3, SLC6A8,
IMPDH1, SRCIN1, AKR7L, FOXN4, EXTL3-AS1, NPHS2, RPS8, SERPINB1, KIAA0586, NHS, SNRK, SEPTIN7P2, AKAP8, CAP1, VPS39, RN7SL19P, MYDGF, PEAR1, ENSG00000256717, RN7SL484P, PSMD9, NBPF1, PARG, FAM53B, THG1L,
NECTIN1, CSNK1D, XTBD1, PALLD, BID, LRRC8D, ENSG00000244573, VRK2, S100A6, DACT3, PARP3, UMPS, TMEM175, MAPK8, ENSG00000249599, ENSG00000258168, NECTIN2, GLYR1, SYPL2, GYG2, DEPDC1, NYAP1, SYN2, HARBI1, MMP28,
OTUD6B-AS1, ST3GAL6, UPK1B, IGHMBP2, ENTPD1, SRCAP, ENSG00000268400, TIMM50, KLF4, MGLL, ATP2B1-AS1, ENSG00000255581, TMEM52, CAMSAP2, ADAMTS16-DT, VDAC2, BMP4, CHSY1, TIMP1, ANAPC5, PET100, NUDT16, FKBP9, GPR137, ORC1,
MIR4522, ZNF581, YBX2, NFIX, PLPPR2, AL023803.3, AC022188.1, LNX2, TAB3, SERPINB6, COL6A2, ENSG00000272865, REC8, AC118755.2, TATDN2, RASGEF1A, ZNF26, ACADVL, CUTC, TIGD5, EPHB4, CARF, LOC101927793, ENSG00000233028, SPTLC2,
IQGAP2, DNAJC24, SMPD3, PLXNA4, TTC7B, SCRN2, PSMC3, CASZ1, DMTN, ENSG00000249741, AC040977.1, CR1, SCYL3, ZNF273, ENSG00000263627, C11orf87, AP000350.6, TMOD3, ENSG00000223635, LMX1B, LRRC75B, ZNF25-DT, PIEZO2, ACE, ENSG00000228265,
TVP23B, CEP72, NFYB, GARS1, OXSR1, SLC35A3, TSPAN1, AC011484.1, AC093459.1, TEX30, KCTD6, PADI2, PBX3, ENSG00000230899, WDCP, PIM1, GALNT3, SV2B, FAM86GP, DRAM2, SEC23IP, RMND1, HROB, WDR37, ENSG00000260285,
TSKU-AS1, GABRA5, CLMB, LINC02798, BRD8, API5, IL1RAPL1, ENSG00000260899, AC006013.1, ENSG00000180610, RNVU1-3, CCDC8, AL031848.2, LMBR1, UBE3C, AMDHD2, TBL1XR1, LONRF1, MT3, TBC1D15, ALDH3A1, RASGRF1-AS1, MTIF2, TFAP4, ENSG00000267559,
ID2-AS1, LINC02323, GTF2IP4, FAHD1, SOX11, UBE2F, SPOP, ADO, CLOCK, IER5L, FZR1, YTHDC2, CALB2, ESRP1, MKS1, SYNC, GNPTAB, RPS2P6, UQCRH, ENSG00000276859, PHF20L1, SMARCD1, SMAD6, PRSS21, AC015912.3,
SAMD10, ENSG00000271022, BIRC5, AP001107.2, USP8, BRI3, MYOD1, TAPT1, KCNK5, ENSG00000233639, MAF1, ATP6V0E2, ZNF80, AC134349.1, MAFG-AS1, TP53I3, PRRT1B, DNAJC22, MICAL2, SNORA26, EPHA10, ENSG00000236021, FNDC5, CNIH3-AS2, ABCG1,
TEX261, PPP4R3B-DT, ATF7IP, ECE1, PMP22, ENSG00000254779, MREGP1, CYB561A3, LINC01947, RBPJL, AC242426.2, MACROH2A1, GHET1, ENSG00000232460, ENSG00000228323, SRSF8CP, STK38L, MBL1P, DNAAF1, IKBKB, PRIMA1, AVPR1B, ENSG00000226803, NSMAF, ANO8,
FAM111A, PDXDC2P-NPIPB14P, MDFI, MLX, ENSG00000253720, BLOC1S6, PHTF1, PITX3, EME2, RN7SL266P, MTCH2, KIF26A, AC020978.4, DNAH10, PTPRG, ENSG00000249898, UBE4B, LINC00336, AC007563.2, PUM1, FSAF1, TMEM169, AC005837.4, DFFA, UBQLN4,
ADAP1, KIF3C, AC084824.5, LOC124904890, BRPF1, ANG, SULT4A1, AC068790.6, BBIP1, VPS13D, MIR148A, PCGF2, HEATR1, FGF13-AS1, ENSG00000265015, RNF32, WASL-DT, SLC44A3, ZNF541, ERI2, NPLOC4, ENSG00000233108, ENSG00000215572, CACNA1H, AFG3L2,
RABGEF1, EIF2B2, AL157937.1, SMIM2-AS1, LINC02777, ARID2, KAT8, SNHG7, TOX4, PROSER3, TRPM6, MYCBP2, ENSG00000225011, ENSG00000259347, HBM, PLPPR5, ENSG00000223299, LOC400026, AL117335.1, AC018730.1, DPP9, CTR9, SPIRE2, ANKRD27, B3GALT5-AS1,
PDE4C, CSPP1, SLC16A5, MED25, DMRT1, ENSG00000236176, MIR210, SIRT1, GSDMA, CC2D1B, TP53INP1, ENSG00000267282, BRF2, ABCC4, LRATD1, MAN1A1, PTGER1, PLSCR2, SLC5A2, ENSG00000242073, DCTD, EEF1A1P23, SLC67A1, AK5, SLC1A5
